# central nervous system neuron differentiation (GO:0021953)

Organism: Homo sapiens
Source: miEAA, GO Annotations indirect mature

microRNAs (16):
- hsa-miR-7157-5p
- hsa-miR-34a-3p
- hsa-miR-520f-5p
- hsa-miR-129-5p
- hsa-miR-133a-3p
- hsa-miR-335-5p
- hsa-miR-4310
- hsa-miR-217-5p
- hsa-miR-19a-3p
- hsa-miR-548c-3p
- hsa-miR-3617-3p
- hsa-miR-372-3p
- hsa-miR-302d-3p
- hsa-miR-34a-5p
- hsa-miR-206
- hsa-miR-3675-3p
